Set: MNX1
Species: Homo sapiens
Database: Harmonizome dataset NURSA Protein-Protein Interactions
Description: motor neuron and pancreas homeobox 1. This gene encodes a nuclear protein, which contains a homeobox domain and is a transcription factor. Mutations in this gene result in Currarino syndrome, an autosomic dominant congenital malformation. Alternatively spliced transcript variants encoding different isoforms have been found for this gene. [provided by RefSeq, Sep 2009] (NCBI Entrez Gene Database, 3110)
Link: http://www.ncbi.nlm.nih.gov/gene/3110
Set type: interacting protein
Association: protein-protein associations by co-occurrence of proteins in complexes recovered using IP-MS
Measurement: protein complex by immuno-precipitation followed by mass spectrometry

Genes (2):
EZR, PGAM5
